SLC8A3
Homo sapiens, miEAA, miRTarBase mature

microRNAs (13):
- hsa-miR-298
- hsa-miR-8073
- hsa-miR-4257
- hsa-miR-186-3p
- hsa-miR-6847-5p
- hsa-miR-759
- hsa-miR-6769a-3p
- hsa-miR-5699-5p
- hsa-miR-6868-5p
- hsa-miR-5008-5p
- hsa-miR-5000-5p
- hsa-miR-874-5p
- hsa-miR-221-5p
